Relations of Homo sapiens GLUD1 in MSigDB transcription factor motif sets, through Pathway Commons

GLUD1 has its expression controlled by DDIT3; ESR1; ESRRA; HNF1A; HNF4A; LEF1.